# RNASEH2B-related hereditary spastic paraplegia

Organism: Homo sapiens
Source: GenCC gene-disease validity submissions

Genes (1):
- RNASEH2B (ribonuclease H2 subunit B): supportive (autosomal recessive, Orphanet) PMID:38229641

Identifier: MONDO:0975920
